Gene class: Single cell expression cluster 80: Oligodendrocytes - Myelination
Species: Homo sapiens
Database: Human Protein Atlas

Genes (134):
- OTUD7A (OTU deubiquitinase 7A)
- ENSG00000285218
- MAN2A1 (mannosidase alpha class 2A member 1)
- IFNA2 (interferon alpha 2)
- MAP6D1 (MAP6 domain containing 1)
- LLGL1 (LLGL scribble cell polarity complex component 1)
- TTLL7 (tubulin tyrosine ligase like 7)
- TMEM42 (transmembrane protein 42)
- LSS (lanosterol synthase)
- IPO13 (importin 13)
- ASPA (aspartoacylase)
- ZNF189 (zinc finger protein 189)
- MYRF (myelin regulatory factor)
- NACAD (NAC alpha domain containing)
- FAM124A (family with sequence similarity 124 member A)
- TPPP (tubulin polymerization promoting protein)
- PXK (PX domain containing serine/threonine kinase like)
- IL1RAPL1 (interleukin 1 receptor accessory protein like 1)
- VRK2 (VRK serine/threonine kinase 2)
- PCSK6 (proprotein convertase subtilisin/kexin type 6)
- FEZ1 (fasciculation and elongation protein zeta 1)
- PLEKHH1 (pleckstrin homology, MyTH4 and FERM domain containing H1)
- CNDP1 (carnosine dipeptidase 1)
- PHLPP1 (PH domain and leucine rich repeat protein phosphatase 1)
- PRR18 (proline rich 18)
- SRCIN1 (SRC kinase signaling inhibitor 1)
- SH3GL3 (SH3 domain containing GRB2 like 3, endophilin A3)
- TAS2R39 (taste 2 receptor member 39)
- HBS1L (HBS1 like translational GTPase)
- TRIM2 (tripartite motif containing 2)
- TMTC2 (transmembrane O-mannosyltransferase targeting cadherins 2)
- RHOU (ras homolog family member U)
- BOK (BCL2 family apoptosis regulator BOK)
- SLC24A2 (solute carrier family 24 member 2)
- SLC44A1 (solute carrier family 44 member 1)
- SSX2B (SSX family member 2B)
- SLAIN1 (SLAIN family member 1)
- CERCAM (cerebral endothelial cell adhesion molecule)
- PEX5L (peroxisomal biogenesis factor 5 like)
- ST18 (ST18 C2H2C-type zinc finger transcription factor)
- DBNDD2 (dysbindin domain containing 2)
- DPYSL5 (dihydropyrimidinase like 5)
- DPYSL2 (dihydropyrimidinase like 2)
- MBP (myelin basic protein)
- IFNA6 (interferon alpha 6)
- MTERF1 (mitochondrial transcription termination factor 1)
- RNF220 (ring finger protein 220)
- TRAM1L1 (translocation associated membrane protein 1 like 1)
- TJAP1 (tight junction associated protein 1)
- TTLL11 (tubulin tyrosine ligase like 11)
- ZNF536 (zinc finger protein 536)
- ASPRV1 (aspartic peptidase retroviral like 1)
- DNM3 (dynamin 3)
- DNAJC6 (DnaJ heat shock protein family (Hsp40) member C6)
- SLC35D2 (solute carrier family 35 member D2)
- CDK18 (cyclin dependent kinase 18)
- CNTN2 (contactin 2)
- KLHL32 (kelch like family member 32)
- HHIP (hedgehog interacting protein)
- RYBP (RING1 and YY1 binding protein)
- CLN6 (CLN6 transmembrane ER protein)
- MVB12B (multivesicular body subunit 12B)
- C1QTNF3 (C1q and TNF related 3)
- C10orf90 (chromosome 10 open reading frame 90)
- CAPN3 (calpain 3)
- NKAIN2 (sodium/potassium transporting ATPase interacting 2)
- MAG (myelin associated glycoprotein)
- PIGH (phosphatidylinositol glycan anchor biosynthesis class H)
- POLR2F (RNA polymerase II, I and III subunit F)
- ANO4 (anoctamin 4)
- FNTB (farnesyltransferase, CAAX box, subunit beta)
- ABCA2 (ATP binding cassette subfamily A member 2)
- GDI1 (GDP dissociation inhibitor 1)
- A1BG (alpha-1-B glycoprotein)
- PDE8A (phosphodiesterase 8A)
- OPALIN (oligodendrocytic myelin paranodal and inner loop protein)
- GLDN (gliomedin)
- OR9A2 (olfactory receptor family 9 subfamily A member 2)
- RASGRF1 (Ras protein specific guanine nucleotide releasing factor 1)
- PRR5L (proline rich 5 like)
- UNC5C (unc-5 netrin receptor C)
- KIAA1755 (KIAA1755)
- FRMD5 (FERM domain containing 5)
- SERAC1 (serine active site containing 1)
- APBB1 (amyloid beta precursor protein binding family B member 1)
- MND1 (meiotic nuclear divisions 1)
- PRIMA1 (proline rich membrane anchor 1)
- TRIM59 (tripartite motif containing 59)
- RTL10 (retrotransposon Gag like 10)
- MAPK8IP1 (mitogen-activated protein kinase 8 interacting protein 1)
- TMEM144 (transmembrane protein 144)
- TCF12 (transcription factor 12)
- SLC5A11 (solute carrier family 5 member 11)
- GPR62 (G protein-coupled receptor 62)
- SPOCK3 (SPARC (osteonectin), cwcv and kazal like domains proteoglycan 3)
- KEL (Kell metallo-endopeptidase (Kell blood group))
- HSD17B3 (hydroxysteroid 17-beta dehydrogenase 3)
- TMEM235 (transmembrane protein 235)
- PIGC (phosphatidylinositol glycan anchor biosynthesis class C)
- MOG (myelin oligodendrocyte glycoprotein)
- TMEM151A (transmembrane protein 151A)
- MOBP (myelin associated oligodendrocyte basic protein)
- ELAPOR2 (endosome-lysosome associated apoptosis and autophagy regulator family member 2)
- LGI3 (leucine rich repeat LGI family member 3)
- PACS2 (phosphofurin acidic cluster sorting protein 2)
- ENSG00000260836
- ARHGAP23 (Rho GTPase activating protein 23)
- CARNS1 (carnosine synthase 1)
- CCDC88A (coiled-coil and HOOK domain protein 88A)
- HAPLN2 (hyaluronan and proteoglycan link protein 2)
- DOCK10 (dedicator of cytokinesis 10)
- UGT8 (UDP glycosyltransferase 8)
- SHTN1 (shootin 1)
- MEGF10 (multiple EGF like domains 10)
- CCDC122 (coiled-coil domain containing 122)
- TMTC4 (transmembrane O-mannosyltransferase targeting cadherins 4)
- ULK2 (unc-51 like autophagy activating kinase 2)
- CCP110 (centriolar coiled-coil protein 110)
- PLP1 (proteolipid protein 1)
- CNP (2',3'-cyclic nucleotide 3' phosphodiesterase)
- IFT80 (intraflagellar transport 80)
- ATG4C (autophagy related 4C cysteine peptidase)
- CPEB1 (cytoplasmic polyadenylation element binding protein 1)
- LRRC63 (leucine rich repeat containing 63)
- LANCL1 (LanC like glutathione S-transferase 1)
- ANKIB1 (ankyrin repeat and IBR domain containing 1)
- TMEFF1 (transmembrane protein with EGF like and two follistatin like domains 1)
- ERBB3 (erb-b2 receptor tyrosine kinase 3)
- NLRP2B (NLR family pyrin domain containing 2B)
- ARHGAP21 (Rho GTPase activating protein 21)
- NKX6-2 (NK6 homeobox 2)
- STMN4 (stathmin 4)
- APLP1 (amyloid beta precursor like protein 1)
- COLGALT2 (collagen beta(1-O)galactosyltransferase 2)
